Organism: Xenopus tropicalis
Source: Gene Ontology annotations
Aspect: molecular function
Evidence codes: IBA biological aspect of ancestor

Genes annotated directly (1):
- prxl2b (peroxiredoxin like 2B): enables, IBA

GO term: prostaglandin F synthase activity
Catalysis of the reaction: NADP+ + prostaglandin F2alpha = H+ + NADPH + prostaglandin D2.
Identifier: GO:0047017
Parent terms: is a oxidoreductase activity, acting on the CH-OH group of donors, NAD or NADP as acceptor
